Kinase: PRKCH (protein kinase C eta)
Species: Homo sapiens
Database: KEA3, prePPI library
Content: binding partners predicted by PrePPI

Interacting proteins (443):
AAK1, ABL1, ABL2, ACACA, ACAP1, ACVR1, ACVR1C, AKAP13, AKT1, AKT2, AKT3, ANK2, ANKEF1, ANKIB1, ANKK1, ANKRD13C, ANKRD37, ANKRD44, ANKRD49, ANKRD50, ANKRD65, APP, ARAF, ARRB2, ASB8,
ATG5, ATM, AURKA, AURKC, BANP, BCR, BMPR1B, BMPR2, BMX, BRAF, BRSK1, BRSK2, BTK, CAB39L, CAMK1, CAMK1D, CAMK1G, CAMK2A, CAMK2D, CAMK2G, CAMKK1, CAMKK2, CASK, CBLB, CCNA2,
CCNB1, CCND1, CCND2, CCND3, CCNG1, CCNG2, CCNP, CCNT1, CCNYL1, CD28, CDC37, CDC42, CDC42BPA, CDC42BPB, CDC42BPG, CDK1, CDK11A, CDK11B, CDK16, CDK17, CDK18, CDK2, CDK4, CDK5, CDK5R1,
CDK6, CDK7, CDK8, CDK9, CDKL1, CHEK1, CHUK, CILK1, CLK1, CLK2, CLK4, CLTC, CREBBP, CSK, CSNK1A1, CSNK1A1L, CSNK1D, CSNK1E, CSNK1G1, CSNK1G2, CSNK1G3, CSNK2A1, CSNK2A2, CSNK2A3, CSNK2B,
CUL3, DAPK1, DAPK2, DAPK3, DDR2, DDX3X, DGKZ, DSTYK, DYNC1I2, DYRK1A, DYRK1B, DYRK2, DYRK4, EGFR, EIF2AK2, EIF2S1, ELAVL1, EP300, EPHA4, ERBB2, ERBB3, ERN2, ESYT2, EZR, FEM1A,
FEM1C, FER, FES, FGFR2, FGFR4, FGR, FN1, FYN, GABPB1, GABPB2, GAK, GANAB, GNA12, GNA14, GNAI2, GNAQ, GNAZ, GNB1, GNB2, GNB4, GRB2, GRK1, GRK2, GRK3, GRK4,
GRK5, GRK6, GSK3A, GSK3B, GTF2B, HCK, HDAC1, HECTD1, HIPK1, HIPK2, HIPK3, HNRNPA2B1, HNRNPDL, HNRNPF, HNRNPH1, HNRNPH2, HNRNPK, HSP90AA1, HSP90AB1, HSPA4, HSPA8, IBTK, IKBKB, IL6ST, ILK,
INSR, IRAK1, IRAK3, IRAK4, IRS1, ITGB2, ITK, JAK1, JAK2, JAK3, KALRN, KIDINS220, KIT, KSR1, LATS1, LATS2, LCK, LIMK1, LIMK2, LRRK1, LRRK2, LYN, MADD, MAK, MAP2K1,
MAP2K2, MAP2K3, MAP2K4, MAP2K7, MAP3K1, MAP3K10, MAP3K11, MAP3K14, MAP3K2, MAP3K20, MAP3K3, MAP3K4, MAP3K5, MAP3K6, MAP3K7, MAP3K8, MAP4K1, MAP4K2, MAP4K3, MAP4K4, MAP4K5, MAPK1, MAPK10, MAPK11, MAPK12,
MAPK13, MAPK14, MAPK3, MAPK6, MAPK8, MAPK9, MAPKAPK2, MAPKAPK3, MAPKAPK5, MARK1, MARK2, MARK3, MARK4, MAST1, MAST2, MAST3, MAST4, MATK, MGMT, MINK1, MKNK1, MKNK2, MYLK, NEK2, NEK6,
NEK9, NFE2L2, NFKBIA, NFKBID, NLK, NOTCH1, NPM1, NRBP1, NUAK1, NUMB, OXSR1, PAK1, PAK2, PAK3, PAK4, PAK5, PARD6A, PDGFRB, PDPK1, PDPK2P, PHKG1, PHKG2, PIK3C2A, PIK3CA, PIK3CD,
PIK3CG, PIK3R4, PIM1, PIM2, PIM3, PKM, PKN1, PKN2, PKN3, PLA2G6, PLCB2, PLCB3, PLCB4, PLK1, PLK2, PLK3, PLK5, PLS3, PNCK, PPP1CA, PPP1CB, PPP1CC, PPP1R12A, PPP1R12B, PPP1R14A,
PPP1R16A, PPP1R16B, PPP1R2, PPP2CA, PPP3CB, PPP3CC, PRKAA1, PRKAA2, PRKACA, PRKACB, PRKACG, PRKAG1, PRKAR1A, PRKAR1B, PRKAR2A, PRKAR2B, PRKCA, PRKCB, PRKCD, PRKCE, PRKCG, PRKCH, PRKCI, PRKCQ, PRKCZ,
PRKD1, PRKD2, PRKD3, PRKG2, PRKX, PRP4K, PSKH1, PTK2, PTK2B, PTK6, PTPN11, PTPN12, PTPN2, PTPN6, PTPRE, RAB12, RAC1, RACK1, RAF1, RAPGEF3, RAPGEF4, RBM5, RET, RHOA, RHOB,
RIOK1, RIOK3, RIPK1, RIPK2, RIPK3, ROCK1, ROCK2, RPL27A, RPS6KA1, RPS6KA2, RPS6KA3, RPS6KA4, RPS6KA5, RPS6KA6, RPS6KB1, RPS6KB2, RPS6KC1, RYK, SCYL2, SCYL3, SFN, SGK1, SGK3, SHC1, SIK1,
SIK3, SLC25A5, SMAD3, SNRK, SQSTM1, SRC, SRMS, SRPK1, SRPK2, STAM2, STAT1, STAT3, STAT4, STAT5A, STK10, STK11, STK17A, STK17B, STK24, STK25, STK26, STK3, STK32B, STK32C, STK38,
STK38L, STK4, SYK, TAOK1, TAOK3, TEC, TEK, TESK1, TGFBR1, TGFBR2, TIAL1, TIE1, TLK1, TLK2, TNIK, TNK2, TOR1AIP1, TP53, TRIB2, TRIB3, TRIM28, TSLIG1, TSSK1B, TUBB, TXK,
TYK2, UBE2D2, UBE2D3, ULK2, ULK4, VAV1, VAV2, VAV3, VHL, WDR48, YES1, YWHAB, YWHAE, YWHAG, YWHAH, YWHAQ, YWHAZ, ZAP70
